Hematopoietic cell, Undefined
Mus musculus, CellMarker 2.0

Cell Ontology: CL:0000988
Papers: Single-cell transcriptomics identifies CD44 as a marker and regulator of endothelial to haematopoietic transition. Nature communications 2020 (PMID 31996681)
Tissue: Undefined
Condition: normal

Marker genes (3):
- Gfi1 (growth factor independent 1 transcription repressor): experiment (PMID 31996681)
- Runx1 (runt related transcription factor 1): experiment (PMID 31996681)
- Adgrg1 (Gpr56): experiment (PMID 31996681)
